# anal fin pterygiophore

Organism: Danio rerio
Source: Alliance of Genome Resources curated wild-type expression
Aspect: zebrafish anatomy

A range of twelve to fourteen rod-like internal median skeletal support structures of the anal fin, comprised of both bone and cartilage and found between vertebrae 14 and 21.

Genes expressed here (4):
- nkx3-2 (NK3 homeobox 2): (Larval:Days 14-20, RNA in situ) PMID:17948314; (Larval:Days 7-13, RNA in situ) PMID:17948314
- sox9a (SRY-box transcription factor 9a): (Larval:Days 14-20, RNA in situ) PMID:17948314; (Larval:Days 7-13, RNA in situ) PMID:17948314
- nog3 (noggin 3): (Larval:Days 14-20, RNA in situ) PMID:17948314; (Larval:Days 7-13, RNA in situ) PMID:17948314
- col2a1a (collagen, type II, alpha 1a): (Juvenile:Days 30-44, RNA in situ) PMID:17948314; (Larval:Days 7-13, RNA in situ) PMID:17948314

Further genes annotated to more specific terms (1):
dlx5a

Identifier: ZFA:0001420
Parent terms: is a anatomical entity; is a anatomical cluster; part of anal fin skeleton
Child terms with annotated genes: anal fin proximal radial (1); anal fin distal radial (1)
